Organism: Rattus norvegicus
Source: Alliance of Genome Resources disease annotations
Evidence codes: IEA electronic annotation

Associated genes (1):
- Gja5 (gap junction protein, alpha 5): implicated via orthology, IEA based on GJA5 (Hsa)

Disease: atrial standstill 1
A heart conduction disease that is characterized by a transient or permanent absence of electrical and mechanical atrial activity and that has material basis in coinheritance of a variant in the SCN5A gene in combination with a rare connexin-40 genotype.
Identifier: DOID:0080662
Synonyms: Atrial Cardiomyopathy with Heart Block; Atrial Standstill; Atrial Standstill 1, Digenic; ATRST1; familial cardiomyopathy with conduction disturbance
Parent terms: is a autosomal dominant disease; is a heart conduction disease; is a Atrial Dilation and Standstill; is a Heart Block
